# DEMENTIA AND CORE ALZHEIMERS DISEASE NEUROPATHOLOGIC CHANGES

Organism: Homo sapiens
Source: Enrichr library GWAS Catalog 2025
Set type: genes mapped to variants associated with a trait
Resource: https://www.ebi.ac.uk/gwas

Genes (15):
ABCG1 ADSS2 ARMH4 BIN1 CNTN1 CSMD1 DYNC1I1 GALNT2 JPH3 MTIF2 NECTIN2 OSBPL1A PHF21B SLCO3A1 SMOX
